Organism: Homo sapiens
Source: KEA3, GTEx.coexp library
Content: genes co-expressed with the kinase across GTEx samples

Co-expressed genes (300):
TTLL7, TBC1D12, KIAA1755, SLC6A1-AS1, TMEFF1, RIMKLB, GOLM2, SPRED1, FAM13C, ZNF664, ABCA2, NKAIN2, SPIN1, FAM120C, ULK2, ERMN, WASF3, LINC00639, AKT3, RAB6A, SLC44A1, ABI2, LINC03122, ANKRD40, PHYHIPL,
LARP6, RERGL, PCDHB17P, ELAPOR2, PCYT1B, PJA2, SMOC1, ZEB2, DCLK2, ZNF704, SPOCK3, BCL2L2, SERINC1, NTM-AS1, LRCH2, NIPA1, GPM6B, LINC01102, LINC00320, TJP1, GPRC5B, ITPK1, PCDHB10, LINC01608, LANCL1,
HABP4, ID2-AS1, DENND5A, SLCO1A2, SMIM10, FCHSD2, TP53INP2, CARNS1, SPART, TBCB, WASL, FEZ1, DCTN6, SBDSP1, CDC14B, SLC48A1, SH3GL3, LOH12CR2, RPS6KC1, GNAQ, FRMD5, CDK19, SEPTIN8, LINC01792, SKP1,
GET1, CNDP1, PHACTR3, NACAD, YWHAQ, RFTN2, ASPA, RNF11, SHTN1, GARNL3, PCDHB6, GRM3, MOG, SEC62, NACC2, DNAAF9, FAM199X, RBSN, TMC7, MAGEC3, NTRK2, MVB12B, AMER2, NPAS3, GPR37,
ZCRB1, CPE, DNAJC18, FBXL2, SLC24A2, PTPN11, ARHGAP21, FGF1, APBB2, DPYSL2, RANBP3L, HTRA1, FZD3, PPFIA2, TMEM47, DBNDD2, NLGN1, MAP4, OSBPL1A, FAM168A, PHLPP1, CCDC88A, PLEKHB1, KCNMB4, TMEM151A,
EMC2, MAG, KCNAB1, MAPRE2, GNA12, TSC22D1, SYT11, KIF6, LLGL1, C3orf70, SEC14L5, TMEM144, EID1, OLIG2, MBNL2, SEPTIN2, MRFAP1, NALCN, QKI, AGAP1, SESTD1, SPIRE1, ZMYND11, PKP4, SCRG1,
EDIL3, MINDY3, ADGRL3, LINC01299, CDH6, HDAC11, TPPP, TLCD5, CLDND1, ARHGAP5, HIPK2, EFHD1, ZFP28, FMNL2, ZNF470, TRIM2, DACT3, PACS2, KCNH8, PRRG1, SEPTIN4, CTTNBP2, NCAM2, HACE1, IGIP,
NFASC, GRID1, SEC22C, KIF5B, SOX8, LINC01630, PPP2R2B, SAP18, BDNF-AS, LCA5, RPRD1A, ADORA1, QDPR, PDE6B, ZDHHC17, JAM3, CCP110, MEGF10, TTYH2, ANKIB1, NORAD, MPDZ, DAAM2, FAHD2CP, SLAIN1,
FHL5, HDAC2-AS2, SEPTIN7, FRS2, MPRIP, VXN, MIB1, DYNC1LI2, POU3F3, RSF1, CCDC82, EPS15, KLHL32, SGIP1, PIP4K2A, ZFYVE16, SOBP, RNF180, TMEM235, DDHD2, CCDC92, LPAR1, C5orf24, CLIP2, ZFR,
KIDINS220, BCAS1, PEA15, LINC00486, LDLRAD4, HIP1, C1orf198, OMG, NTRK3, LRRCC1, MMP16, FAM228B, TMEM229A, PCNP, C10orf90, CNTN2, FAM66C, PRTFDC1, MTMR2, CRYZL1, RUSC2, MTURN, SPECC1, PCDH10, PRR18,
LINC01990, PCDH9, GPR62, KCNJ10, ANKS1B, PEX5L, SPAG9, SORT1, OPALIN, DNAL1, PAAF1, ADD1, ZNF536, CERCAM, MAGI2, OLIG1, POU3F2, GPR21, CAMSAP2, PREX2, HDGFL3, NKX6-2, CNP, C18orf32, C12orf76,
PPP2CB, PCDHB4, UNC5C, CNNM2, LIFR-AS1, ZCCHC24, FGD5-AS1, APLP1, PPP1R14A, LMCD1-AS1, HEY2, FBXW11, LGI3, DOCK1, WDFY3-AS2, SCD5, CDC42BPA, FAM149B1, TSR2, VAMP4, ENDOD1, RAP2A, MCAM, MARK1, DYNC1I2

Kinase: PTK2 (protein tyrosine kinase 2)
